GO term: antigen processing and presentation of peptide antigen
Species: Sus scrofa
Database: Gene Ontology annotations
Description: The process in which an antigen-presenting cell expresses peptide antigen in association with an MHC protein complex on its cell surface, including proteolysis and transport steps for the peptide antigen both prior to and following assembly with the MHC protein complex. The peptide antigen is typically, but not always, processed from an endogenous or exogenous protein.
Identifier: GO:0048002
Synonyms: antigen presentation, peptide antigen; peptide antigen processing and presentation
Parent terms: is a antigen processing and presentation
Child terms with annotated genes: antigen processing and presentation of peptide antigen via MHC class Ib (9); antigen processing and presentation of peptide antigen via MHC class I (18); antigen processing and presentation of exogenous peptide antigen (11); antigen processing and presentation of endogenous peptide antigen (11); antigen processing and presentation of peptide antigen via MHC class II (13); peptide antigen assembly with MHC protein complex (11); peptide antigen transport (1)
Aspect: biological process
Evidence codes: IEA electronic annotation; ISS sequence or structural similarity

Genes annotated directly (2):
- CTSV (cathepsin V): involved in, ISS
- CTSS (cathepsin S): involved in, IEA

Further genes annotated to more specific terms (30):
MARCHF1, ERAP1, A0A287B6K9, TAP1, HLA-DOB, MARCHF8, MFSD6, AP3B1, B2M, SLA-DQB1, P15980, CALR, AZGP1, CD27, PDIA3, K7GLN3, P15981, SLA-DMA, IFI30, A0A286ZLI7, PIKFYVE, TAP2, A0A287A642, ULBP1, ERAP2,
SLA-DMB, LOC106508817, TAPBP, LOC100521998, P15983
